Organism: Homo sapiens
Source: ChEA3, Enrichr query co-occurrence library
Content: the 300 genes that most often appear with the factor in gene lists submitted for enrichment analysis

Co-occurring genes (298):
EGR1, NCOA3, ZNF134, POLR1B, ZNF776, POLR1G, ZNF551, ZNF548, SMIM29, BHLHE40, FEM1C, PXDN, ZNF567, HOOK2, ZNF419, SERPINB8, MLF2, ZNF256, B3GNT2, CELSR1, LRIG1, ZNF530, ZNF566, ZNF45, ZNF260,
SOX4, ZNF529, ZIK1, ZNF17, SRCAP, ZNF227, ZNF267, CTDSP2, GDF15, DDR2, EPRS1, DUSP5, ZNF222, VLDLR, ZNF549, FOS, ZNF416, ZNF211, CHD6, PIGU, ZNF329, KLF4, GNPDA1, HOOK1, ZNF136,
TXNIP, SGK1, ZNF543, AURKB, PMAIP1, ATF3, POPDC1, PKN1, TCF7L2, ZNF615, DUSP4, ZNF772, GADD45B, RGS2, MELTF, ABCB1, ZNF331, ZNF480, THBS1, FZD9, KLF10, ZNF550, NR4A2, CPA4, DUSP6,
ZNF850, CCN1, ZNF606, ZNF468, CHEK2, DDIT4, POLR2D, ZNF14, ZNF616, ZNF253, ZNF93, RBAK, ARHGEF3, ZNF829, GEM, MYC, ZNF264, ZNF845, HHAT, PCDHB16, ZSCAN12, LCOR, ZNF426, NIBAN1, PRKCSH,
FNBP1L, NFE2L3, ZFP30, CDC42EP3, ZNF614, BCLAF1, CITED2, CXCL8, JUNB, TENT5A, TSC22D3, SOCS2, HDAC9, OSER1, ZNF184, PPP1R15A, CADPS2, ADM, ZNF239, SLC19A2, CISD2, ZSCAN18, RAP1GAP2, ITM2C, SLC7A11,
ELOVL4, ZNF266, COLEC11, ARRDC4, FGFR1, VCAN, ZNF10, CCN2, KBTBD8, FOSB, ARL4C, HECA, DIDO1, JUN, GADD45A, FOSL1, NR3C1, SLC38A1, PLPP6, KLHL24, ADAMTS1, CYP1B1, NR4A1, RASSF2, DHX8,
XK, ARID5B, HOMER1, TGIF1, ZNF268, DYRK1A, CLIC4, SNX10, PALLD, LIMA1, ZNF12, ZNF559, IFI44L, ZNF273, CYBRD1, CXCL10, PHLDA1, FADS1, TRIB1, HSPA13, NEURL1, IFIT3, ZNF91, PDPK1, PRMT6,
CREB5, ITPR1, ZFP82, EFNB2, TRIB2, LRP12, DUSP12, ZNF302, ZNF542P, ZNF350, ZNF146, BTG2, PRNP, TPBG, HIVEP2, DNAJB9, ZNF701, TUFT1, E2F5, TRAF3, CDK6, SLC2A3, EIF4G2, SLC16A6, PIK3R1,
VEGFA, ABLIM1, ZNF354A, ZNF766, ZNF274, ZNF461, CXCR4, YOD1, PPP1R15B, PATJ, PITRM1, PPM1H, LONP1, KLF9, ZNF175, ZNF281, RESF1, ZNF223, ZNF805, ZNF83, EPHA4, VSIG2, GABARAPL1, RRAS2, DHCR7,
GJA1, NUP153, ZNF585B, CD44, ABCA1, FAT1, HMOX1, AMD1, CDK5R1, CCL2, OXR1, AZIN1, GRPEL2, ADD3, ZNF140, ZNF502, ZNF675, UGCG, BIRC3, SLC16A9, TOB1, DAAM1, IER3, SETBP1, ZNF420,
ZNF623, SPRY2, ZBTB10, LPAR1, PODXL, MEIS1, UPP1, CDC6, GCH1, MATN2, C3, ZNF92, ZNF708, ZNF544, ZNF320, DHX15, ELOVL6, LUZP1, ZNF436, IRF7, DLEC1, POLA1, TIMP3, DDIT3, JUP,
RHOB, E2F3, NFIL3, RMI1, NR1D2, CLU, ESF1, MAP4K5, BCOR, BEX2, SIRT1, FOXN3, PLK2, BASP1, GATD3, CREM, ZEB1, LGALSL, HMGCS1, ZNF180, METAP2, ZNF160, ARHGAP42

Transcription factor: ZNF304 (zinc finger protein 304)
